# abnormal renal phosphate reabsorption

Organism: Mus musculus
Source: Mouse Genome Informatics, Mammalian Phenotype annotations of single-gene genotypes

any anomaly in the process by which phosphate (salt or ester of phosphoric acid) is transported out of the renal tubules back into the bloodstream

Genes whose perturbation gives this phenotype (3):
- Fgf23 (fibroblast growth factor 23): Fgf23<tm1Tyam>/Fgf23<tm1Tyam> PMID:14966565
- Kcnk1 (potassium channel, subfamily K, member 1): Kcnk1<tm1.1Barh>/Kcnk1<tm1.1Barh> PMID:16025300
- Phex (phosphate regulating endopeptidase homolog, X-linked): Phex<Hyp>/Y PMID:18172553; Phex<tm1.2Mkd>/Y PMID:18172553

Identifier: MP:0010110
Synonyms: abnormal kidney phosphate reabsorption; abnormal phosphate reuptake
Parent terms: is a abnormal ion homeostasis; is a abnormal renal reabsorption
